protein carrier chaperone (GO:0140597)
Homo sapiens, miEAA, GO Annotations indirect mature

microRNAs (150):
- hsa-miR-20a-5p
- hsa-miR-6810-3p
- hsa-miR-18a-3p
- hsa-miR-106b-5p
- hsa-miR-580-3p
- hsa-miR-526b-3p
- hsa-miR-615-3p
- hsa-miR-5089-3p
- hsa-miR-330-5p
- hsa-miR-6074
- hsa-miR-4706
- hsa-miR-6764-3p
- hsa-miR-6826-3p
- hsa-miR-520a-5p
- hsa-miR-7109-5p
- hsa-miR-873-5p
- hsa-miR-4749-5p
- hsa-miR-4254
- hsa-miR-149-5p
- hsa-miR-4443
- hsa-miR-6838-5p
- hsa-miR-7110-3p
- hsa-miR-324-3p
- hsa-miR-4465
- hsa-miR-151a-5p
- hsa-miR-106a-5p
- hsa-miR-454-3p
- hsa-miR-6509-3p
- hsa-miR-4665-5p
- hsa-miR-33a-3p
- hsa-miR-221-3p
- hsa-miR-17-5p
- hsa-miR-16-5p
- hsa-miR-6777-5p
- hsa-miR-4722-5p
- hsa-miR-93-5p
- hsa-miR-6509-5p
- hsa-miR-6824-3p
- hsa-miR-92a-3p
- hsa-miR-4796-3p
- hsa-miR-425-5p
- hsa-miR-4731-5p
- hsa-miR-143-3p
- hsa-miR-518c-5p
- hsa-miR-4259
- hsa-miR-1297
- hsa-miR-6846-5p
- hsa-miR-3678-3p
- hsa-miR-105-5p
- hsa-miR-4272
- hsa-miR-6801-3p
- hsa-miR-25-5p
- hsa-miR-625-3p
- hsa-miR-301b-3p
- hsa-miR-4524b-5p
- hsa-miR-571
- hsa-miR-424-5p
- hsa-miR-3612
- hsa-miR-6731-5p
- hsa-miR-877-5p
- hsa-miR-485-5p
- hsa-miR-365a-3p
- hsa-miR-365b-3p
- hsa-miR-519b-3p
- hsa-miR-33a-5p
- hsa-miR-1286
- hsa-miR-6889-5p
- hsa-miR-519d-3p
- hsa-miR-525-5p
- hsa-miR-25-3p
- hsa-miR-3064-3p
- hsa-miR-8085
- hsa-miR-4505
- hsa-miR-3191-5p
- hsa-miR-497-5p
- hsa-miR-4697-5p
- hsa-miR-587
- hsa-miR-3667-3p
- hsa-miR-3609
- hsa-miR-15b-5p
- hsa-miR-31-5p
- hsa-miR-6751-5p
- hsa-miR-4436b-5p
- hsa-miR-3116
- hsa-miR-650
- hsa-miR-5697
- hsa-miR-5586-3p
- hsa-miR-21-5p
- hsa-miR-340-5p
- hsa-miR-2467-3p
- hsa-miR-3659
- hsa-miR-4661-3p
- hsa-miR-4295
- hsa-miR-448
- hsa-miR-142-5p
- hsa-miR-7853-5p
- hsa-miR-6848-5p
- hsa-miR-338-5p
- hsa-miR-3692-3p
- hsa-miR-503-5p
- hsa-miR-5590-3p
- hsa-miR-106a-3p
- hsa-miR-3175
- hsa-miR-6873-3p
- hsa-miR-4488
- hsa-miR-7855-5p
- hsa-miR-32-3p
- hsa-let-7b-5p
- hsa-miR-802
- hsa-miR-5787
- hsa-miR-646
- hsa-miR-10a-5p
- hsa-miR-320a-3p
- hsa-miR-519c-3p
- hsa-miR-130a-3p
- hsa-miR-6817-3p
- hsa-miR-331-3p
- hsa-miR-3666
- hsa-miR-519a-3p
- hsa-miR-6868-3p
- hsa-miR-326
- hsa-miR-4781-5p
- hsa-miR-130b-5p
- hsa-miR-1228-5p
- hsa-miR-4486
- hsa-miR-607
- hsa-miR-3152-3p
- hsa-miR-890
- hsa-miR-3671
- hsa-miR-195-5p
- hsa-miR-2861
- hsa-miR-20b-5p
- hsa-miR-6803-5p
- hsa-miR-26b-5p
- hsa-miR-130b-3p
- hsa-miR-1237-5p
- hsa-miR-26a-5p
- hsa-miR-34a-5p
- hsa-miR-4524a-5p
- hsa-miR-205-5p
- hsa-miR-1275
- hsa-miR-6884-5p
- hsa-miR-22-3p
- hsa-miR-922
- hsa-miR-15a-5p
- hsa-miR-1914-5p
- hsa-miR-4307
- hsa-miR-548ah-5p
- hsa-miR-301a-3p
- hsa-miR-6734-3p
